sensory perception of smell (GO:0007608)
Homo sapiens, miEAA, GO Annotations indirect mature

microRNAs (224):
hsa-miR-374c-3p, hsa-miR-16-5p, hsa-miR-5189-5p, hsa-miR-27b-5p, hsa-miR-6720-3p, hsa-miR-6512-3p, hsa-miR-1324, hsa-miR-5196-5p, hsa-miR-6837-3p, hsa-miR-5699-3p, hsa-miR-6801-5p, hsa-miR-377-3p, hsa-miR-4685-3p, hsa-miR-7110-3p, hsa-miR-4666b, hsa-miR-127-5p, hsa-miR-3613-3p, hsa-miR-211-5p, hsa-miR-6089, hsa-miR-6860, hsa-miR-376c-3p, hsa-miR-371a-5p, hsa-miR-503-5p, hsa-miR-221-3p, hsa-miR-4714-3p,
hsa-miR-3616-5p, hsa-miR-620, hsa-miR-4421, hsa-miR-297, hsa-miR-4649-3p, hsa-miR-497-5p, hsa-miR-3168, hsa-miR-6851-3p, hsa-miR-196a-3p, hsa-miR-5690, hsa-miR-424-5p, hsa-miR-195-5p, hsa-miR-6830-5p, hsa-miR-4695-5p, hsa-miR-4793-3p, hsa-miR-7111-3p, hsa-miR-6808-5p, hsa-miR-548ap-3p, hsa-miR-7703, hsa-miR-6849-3p, hsa-miR-4302, hsa-miR-4272, hsa-miR-3166, hsa-miR-939-3p, hsa-miR-6086,
hsa-miR-146b-5p, hsa-miR-548aa, hsa-miR-661, hsa-miR-4469, hsa-miR-3914, hsa-miR-3924, hsa-miR-6838-5p, hsa-miR-6828-5p, hsa-miR-3622b-5p, hsa-miR-877-5p, hsa-miR-6873-3p, hsa-miR-4509, hsa-miR-4529-3p, hsa-miR-6876-5p, hsa-miR-5087, hsa-miR-10b-5p, hsa-miR-23b-3p, hsa-miR-2114-5p, hsa-miR-136-5p, hsa-miR-1264, hsa-miR-4733-5p, hsa-miR-1292-3p, hsa-miR-15b-5p, hsa-miR-6754-3p, hsa-miR-607,
hsa-miR-5008-5p, hsa-miR-4310, hsa-miR-4316, hsa-miR-4722-5p, hsa-miR-373-5p, hsa-miR-510-5p, hsa-miR-944, hsa-miR-374b-3p, hsa-miR-6771-5p, hsa-miR-6731-3p, hsa-miR-450a-1-3p, hsa-miR-8058, hsa-miR-3614-5p, hsa-miR-6813-3p, hsa-miR-4476, hsa-miR-6807-5p, hsa-miR-4778-3p, hsa-miR-2355-3p, hsa-miR-377-5p, hsa-miR-6715a-3p, hsa-miR-485-5p, hsa-miR-6867-3p, hsa-miR-7849-3p, hsa-miR-6817-3p, hsa-miR-4426,
hsa-miR-548t-3p, hsa-miR-124-3p, hsa-miR-9-5p, hsa-miR-382-5p, hsa-miR-1269b, hsa-miR-5586-3p, hsa-miR-6776-3p, hsa-miR-508-5p, hsa-miR-668-3p, hsa-miR-18b-3p, hsa-miR-140-3p, hsa-miR-412-3p, hsa-miR-4723-3p, hsa-miR-3188, hsa-miR-940, hsa-miR-372-5p, hsa-miR-548ax, hsa-miR-3975, hsa-miR-548at-3p, hsa-miR-455-3p, hsa-miR-1270, hsa-miR-593-5p, hsa-miR-26a-5p, hsa-miR-4668-5p, hsa-miR-671-5p,
hsa-miR-107, hsa-miR-432-5p, hsa-miR-4524a-5p, hsa-miR-612, hsa-miR-6746-5p, hsa-miR-15a-5p, hsa-miR-4765, hsa-miR-522-3p, hsa-miR-1296-5p, hsa-miR-548ay-3p, hsa-miR-3189-3p, hsa-miR-646, hsa-miR-567, hsa-miR-26b-5p, hsa-miR-4747-5p, hsa-miR-21-5p, hsa-miR-103a-3p, hsa-miR-1285-3p, hsa-miR-1269a, hsa-miR-1297, hsa-miR-6500-3p, hsa-miR-222-3p, hsa-miR-6769b-3p, hsa-miR-616-5p, hsa-miR-6884-5p,
hsa-miR-5588-3p, hsa-miR-3124-3p, hsa-miR-183-5p, hsa-miR-335-5p, hsa-miR-501-5p, hsa-miR-224-3p, hsa-miR-7977, hsa-miR-510-3p, hsa-miR-4786-3p, hsa-miR-658, hsa-miR-676-3p, hsa-miR-556-5p, hsa-miR-876-3p, hsa-miR-4662b, hsa-miR-4252, hsa-miR-6079, hsa-miR-6503-3p, hsa-miR-759, hsa-miR-5697, hsa-miR-4465, hsa-miR-1301-3p, hsa-miR-4524b-5p, hsa-miR-4775, hsa-miR-573, hsa-miR-615-3p,
hsa-miR-630, hsa-miR-1827, hsa-miR-204-5p, hsa-miR-2467-5p, hsa-miR-548ao-5p, hsa-miR-7157-5p, hsa-miR-500a-5p, hsa-miR-1236-5p, hsa-miR-5009-5p, hsa-miR-561-5p, hsa-miR-3692-3p, hsa-miR-4639-3p, hsa-miR-10a-5p, hsa-miR-6516-5p, hsa-miR-873-5p, hsa-miR-665, hsa-miR-153-5p, hsa-miR-4433a-3p, hsa-miR-4683, hsa-miR-3183, hsa-miR-7113-3p, hsa-miR-1305, hsa-miR-3187-5p, hsa-miR-4762-5p, hsa-miR-6881-3p,
hsa-miR-6893-5p, hsa-miR-5585-5p, hsa-miR-6845-3p, hsa-miR-8065, hsa-miR-766-3p, hsa-miR-4287, hsa-miR-877-3p, hsa-miR-371b-5p, hsa-miR-4279, hsa-miR-339-5p, hsa-miR-5197-5p, hsa-miR-4768-3p, hsa-miR-548as-3p, hsa-miR-4647, hsa-miR-3664-3p, hsa-miR-4694-3p, hsa-miR-4797-5p, hsa-miR-1247-3p, hsa-miR-6720-5p, hsa-miR-6499-3p, hsa-miR-6780a-3p, hsa-miR-3671, hsa-miR-20b-3p, hsa-miR-148a-5p
